Organism: Gallus gallus
Source: miEAA, miRBase Seed family mature

microRNAs (1):
gga-miR-12232-3p

microRNA set: GUCCUUC
